Organism: Canis lupus familiaris
Source: Gene Ontology annotations
Aspect: molecular function
Evidence codes: IEA electronic annotation; ISS sequence or structural similarity

Genes annotated directly (1):
- ALDH3A1: enables, IEA; ISS (occurs in cytosol)

Genes annotated directly: enables, IEA (5):
- ALDH1A1
- ALDH1A3
- ALDH1B1
- ALDH2
- ALDH3B1

Further genes annotated to more specific terms (16):
- ALDH8A1
- ALDH1A2
- ALDH5A1
- ALDH9A1
- RDH11
- A0A8I3S2H0
- ALDH1L2
- LOC119868887
- DHRS4
- ALDH3B2
- ADH4
- TAS1R2 (taste 1 receptor member 2)
- ALDH7A1
- ALDH4A1
- ALDH1L1
- ALDH16A1

GO term: aldehyde dehydrogenase [NAD(P)+] activity
Catalysis of the reaction: an aldehyde + NAD(P)+ + H2O = an acid + NAD(P)H + H+.
Identifier: GO:0004030
Parent terms: is a oxidoreductase activity, acting on the aldehyde or oxo group of donors, NAD or NADP as acceptor
Child terms with annotated genes: aldehyde dehydrogenase (NAD+) activity (21); L-aminoadipate-semialdehyde dehydrogenase [NAD(P)+] activity (1); aldehyde dehydrogenase (NADP+) activity (1)
